Gene set: dynactin complex (GO:0005869)
Organism: Caenorhabditis elegans
Source: WormEnrichr library GO Cellular Component 2018
Set type: genes annotated to a Gene Ontology cellular component

Genes (10):
- dnc-4 (Dynactin subunit 4)
- cap-1 (F-actin-capping protein subunit alpha)
- dnc-1 (Dynactin subunit 1;Dynein associated protein domain-containing protein)
- dnc-5 (Dynactin subunit 5)
- cap-2 (F-actin-capping protein subunit beta)
- dnc-2 (putative dynactin subunit 2)
- dnc-6 (Dynactin subunit 6)
- arp-11 (Actin-related protein 10)
- dnc-3 (DyNactin Complex component)
- arp-1 (Actin)
